GO term: [pyruvate dehydrogenase (acetyl-transferring)]-phosphatase activity
Species: Danio rerio
Database: Gene Ontology annotations
Description: Catalysis of the reaction: O-phospho-L-seryl-[pyruvate dehydrogenase E1 alpha subunit] + H2O = L-seryl-[pyruvate dehydrogenase E1 alpha subunit] + phosphate.
Identifier: GO:0004741
Synonyms: [pyruvate dehydrogenase (lipoamide)] phosphatase activity; [pyruvate dehydrogenase (lipoamide)] phosphatase, intrinsic catalyst activity; pyruvate dehydrogenase (lipoamide) phosphatase activity
Parent terms: is a protein serine/threonine phosphatase activity
Aspect: molecular function
Evidence codes: IEA electronic annotation

Genes annotated directly (1):
- pdp2 (putative pyruvate dehydrogenase phosphatase isoenzyme 2): enables, IEA
